threonine-tRNA ligase activity (GO:0004829)
Homo sapiens, miEAA, GO Annotations indirect mature

microRNAs (30):
hsa-miR-1976 hsa-miR-191-5p hsa-miR-500b-3p hsa-miR-6761-5p hsa-miR-877-3p hsa-miR-4653-5p hsa-miR-1247-3p hsa-let-7a-5p hsa-miR-216a-5p hsa-miR-4251 hsa-miR-186-5p hsa-miR-484 hsa-miR-4786-3p hsa-miR-3921 hsa-miR-4772-3p hsa-miR-6890-3p hsa-miR-4267 hsa-miR-4279 hsa-miR-6871-3p hsa-miR-6736-3p hsa-miR-1304-3p hsa-miR-6770-5p hsa-miR-3065-3p hsa-miR-4329 hsa-miR-6858-3p
hsa-miR-6787-3p hsa-miR-498-5p hsa-miR-6780a-3p hsa-miR-1253 hsa-miR-6722-5p
